Decreased circulating adenosylcobalamin concentration
Homo sapiens, Human Phenotype Ontology gene annotations

The concentration of adenosylcobalam in the blood circulation is below the lower limit of normal. Adenosylcobalamin is one of the active forms of vitamin B12.

Identifier: HP:0003145
Synonyms: Decreased ADOCBL
Parent terms: is a Abnormal vitamin B12 concentration
Child terms with annotated genes: Decreased circulating methylcobalamin concentration (8)

Genes with this phenotype in their diseases (7):
- MMACHC (metabolism of cobalamin associated C): methylmalonic aciduria and homocystinuria type cblC (OMIM:277400)
- MMAB (metabolism of cobalamin associated B): methylmalonic aciduria, cblB type (OMIM:251110, 5/6)
- LMBRD1 (LMBR1 domain containing 1): methylmalonic aciduria and homocystinuria type cblF (OMIM:277380); Methylmalonic acidemia with homocystinuria type cblF (ORPHA:79284, very frequent)
- ABCD4 (ATP binding cassette subfamily D member 4): methylmalonic acidemia with homocystinuria, type cblJ (OMIM:614857)
- MMADHC (metabolism of cobalamin associated D): methylmalonic aciduria and homocystinuria type cblD (OMIM:277410)
- PRDX1 (peroxiredoxin 1): methylmalonic aciduria and homocystinuria type cblC (OMIM:277400)
- MMAA (metabolism of cobalamin associated A): methylmalonic aciduria, cblA type (OMIM:251100)

Further genes annotated to more specific terms (3):
MTHFD1, MTRR, MTR
